Organism: Rattus norvegicus
Source: Gene Ontology annotations
Aspect: biological process
Evidence codes: ISO sequence orthology

Genes annotated directly: acts upstream of or within, ISO (4):
Tlr4, Tlr9, Tlr3, Tlr2

Further genes annotated to more specific terms (13):
Ticam1, Jak3, Bst2, Mavs, Rig1, Kit, Ddx1, Nod2, Scimp, Ddx21, Dhx36, Clec7a, Plcg2

GO term: regulation of dendritic cell cytokine production
Any process that modulates the frequency, rate, or extent of dendritic cell cytokine production.
Identifier: GO:0002730
Parent terms: is a regulation of leukocyte mediated immunity; is a regulation of cytokine production involved in immune response
Regulates: regulates dendritic cell cytokine production
Child terms with annotated genes: negative regulation of dendritic cell cytokine production (2); positive regulation of dendritic cell cytokine production (11); regulation of myeloid dendritic cell cytokine production (6); regulation of plasmacytoid dendritic cell cytokine production (1)
